PMC8544821-DataSheet 11.xlsx-Mg Down-regulated 410-Geneid
Homo sapiens, Enrichr library Rummagene signatures

Study: PMC8544821
Set type: gene sets mined from supplementary tables of open-access papers
Resource: https://rummagene.com/

Labelled down (400):
DENND2C, THSD7B, PCDHGB2, CFAP126, PRODH, SEMA4A, UNC13A, SEMA3G, PKD2L2, EDA2R, LILRB5, SLC26A2, VGLL3, IRF9, RP1, ANKUB1, LY6G5B, CT47A2, ACTA1, DGKB, XK, AHNAK, VARS2, WDR5B, DACT1,
HS3ST1, PRUNE2, CGB8, LGALS9B, HLA-DOB, TNFRSF8, PSG4, LILRA6, LILRA3, FGF5, CYP24A1, NPTXR, CCDC180, AGAP1, LHB, CGB7, FAT1, APLF, CEACAM1, SMIM10L2A, PRRC2C, TAS2R20, SMIM10L2B, ZNF280C, ITGA9,
SEMA3C, NIPAL4, PCDHA11, CHRD, TET3, CCND1, NABP1, SLC7A7, DRGX, PSG3, JMJD7, EML6, PSG7, TBX20, TAS2R46, CEL, PCDHAC2, TAS2R30, CT47A6, SHOC1, LGALS9C, PILRB, ST6GAL2, AP3B2, PCDHA8,
POLR2J, CGB5, CT47A11, LAT, HIVEP3, ACSM5, TAS2R10, PCDHGB6, PNPLA5, MYPN, SEMA3E, KCNAB3, PLD5, ARMH1, ITGB7, PLPP3, LILRA2, CYP2D6, PRICKLE2, PLA2G4B, GPR83, SYNPO2, RBM44, LEAP2, HTR1D,
TAS2R36, NUAK2, FSIP1, CEACAM6, NAP1L3, KALRN, BMP5, MAP4K1, SGIP1, NUDT7, ABCD2, CCDC149, NEB, CT47A4, TDO2, INHBA, LAMA2, SLC45A2, CALML4, CCDC116, CT47A1, RFPL4AL1, SPAG17, RASSF10, TGFB2,
ISL1, ARHGDIB, GRM1, CCL7, IL3RA, LYST, SPP1, ZC3H12B, PTGER4, CMPK2, LILRB2, HLF, FGL1, GBP5, PRR18, TAS2R19, DOK7, TAS2R45, ADRB1, RFPL1, NPAS3, OLFM3, LILRA1, TRPM6, PDZK1P1,
ZNF773, PLA2G3, LILRB1, SMIM10, ZNF365, DRC2, ARHGAP11A, PRDM8, LTB4R2, ARHGEF28, PCDHGA2, NRXN3, PARM1, MPZ, ANTXR2, FKBP2, TAS2R31, SORCS1, CORIN, DNAI7, CSF2RA, ALPK3, CNR1, ZNF704, ONECUT1,
PLEKHA7, PSG9, MADCAM1, IL7, CYP2D7, ANKRD6, ITGBL1, PLB1, ROR1, GLDN, LTB4R, CT47B1, TMC5, NUDT4, HTRA4, TGM1, SLCO2A1, ASZ1, SCART1, LRRC7, PCDHGB7, LRGUK, SLC16A12, IRS1, SLIT2,
SLC4A7, PSG8, RYR3, SPOUT1, TRIML2, TAS2R33, TPH1, EIF4A1, MATR3, KCNQ4, IL6, NLGN3, NME8, TRPV4, CUBN, JMJD7-PLA2G4B, TAS2R43, IGFN1, POU3F2, ZNF474, COL12A1, CEACAM5, KICS2, ATP6V0A4, DIO3,
CCDC150, FGF18, AANAT, CT47A9, CEACAM7, SSTR1, CCDC141, PLCL1, EPHA2, PLAU, POLR2J3, GPR37, TMEM200A, TTC36, ZSWIM2, ZNF804A, PCDHGA6, IFI30, CDH19, CFAP53, GRIP1, PRAG1, LHX4, BHLHA15, GPRASP2,
OIT3, TTYH1, MSH4, DLC1, ZNF419, COL11A1, PLEKHA6, GCNT3, PSG1, NPY1R, MDN1, CT47A10, KCNJ15, LILRA4, RAPGEF2, KIT, CT47C1, LSMEM1, LRRTM3, CGB1, NAIP, PLCZ1, ITGB6, CT47A7, SPAAR,
ARMCX5-GPRASP2, KCNJ11, NYAP2, KLHL31, GSDMC, CHD1L, TAS2R4, RSPH4A, MLPH, LMO2, GCGR, HMCN1, TACR1, PCDHA6, SCN3B, ICA1L, GRM8, RAPSN, TNFSF4, PKHD1L1, TBC1D2, SDS, CT47A12, LAMC2, UTP20,
ALPK2, FAT2, FGF14, CGB2, CATSPERQ, CYP19A1, PDX1, MMP23B, BSN, GABRB3, TMEM217, POLR1G, IFIT3, TENT5B, AFAP1L2, RFPL4A, DPT, SYDE2, SLC4A8, PCDHGB1, PRICKLE1, HIVEP1, CD14, RET, GRAMD1C,
PLXNA4, IL23A, FES, PLXNA2, C2CD4D, PCDH1, SNTG1, SLC46A3, LRRN4CL, TJP2, NKX6-1, NUAK1, TMEM89, CT47A3, PSG6, FAT4, PDZK1, CATSPERE, ATP13A4, CT47A5, NFAT5, INAVA, HOXA1, EREG, RFPL2,
CDH11, ROS1, PCDH9, PCDHGB4, FRMD5, TAS2R50, EDDM13, PGBD5, POLR2J2, PCDHGB8P, SERINC4, TRAF3IP3, SLC22A2, SPNS1, RASSF6, COL1A2, KRT9, TNFRSF21, REM2, TRHDE, TMEM217B, CNTN1, RADX, ADGRG6, DCLK3,
NPAS4, CGB3, CDK5RAP3, MYOCD, PDZD2, EFCAB12, HSD17B14, KCNH1, IL20RA, TFRC, ENC1, PCDHA10, RFPL3, CAVIN2, CT47A8, SRGAP1, ARID3C, NAV3, DPPA2, LGALS9, MOB3B, LIMA1, PTPRE, DNAH10, JAG1
